Disease: intracranial thrombosis
Species: Homo sapiens
Database: Rat Genome Database disease ontology annotations
Description: Formation or presence of a blood clot (THROMBUS) in a blood vessel within the SKULL. Intracranial thrombosis can lead to thrombotic occlusions and BRAIN INFARCTION. The majority of the thrombotic occlusions are associated with ATHEROSCLEROSIS.
Identifier: DOID:4193
Synonyms: brain thromboses; brain thrombosis; Brain Thrombus; cerebral thromboses; Cerebral Thrombosis; cerebral thrombus
Parent terms: is a Intracranial Embolism and Thrombosis
Child terms with annotated genes: carotid artery thrombosis (10); intracranial sinus thrombosis (6); cerebral venous thrombosis (4)
Evidence codes: EXP inferred from experiment; IAGP association of genotype and phenotype

Genes annotated directly (4):
- VWF (von Willebrand factor): EXP from CTD PMID:3111251
- PROS1 (protein S): IAGP from ClinVar PMID:10613647
- SERPINC1 (serpin family C member 1): EXP from CTD PMID:6636041
- PLAT (plasminogen activator, tissue type): EXP from CTD PMID:8678742

Further genes annotated to more specific terms (19):
F2, F3, F5, F9, FBN2, GP1BB, GPX3, HMOX1, ITGA2B, ITGB3, KIF11, KLKB1, MTHFR, PLAU, PROC, SERPIND1, STXBP2, THBD, TLR2
